# PCDHGC3

Organism: Homo sapiens
Source: Enrichr library BioPlex 2017
Set type: proteins that physically interact with the named protein or belong to its complex
Resource: http://bioplex.hms.harvard.edu/

Genes (32):
- AHNAK (AHNAK nucleoprotein)
- CD109 (CD109 molecule)
- CDC50B (cell division cycle 50 P4-ATPase accessory subunit B)
- CDCA3 (cell division cycle associated 3)
- CDH1 (cadherin 1)
- CEACAM21 (CEA cell adhesion molecule 21)
- CHRNA9 (cholinergic receptor nicotinic alpha 9 subunit)
- CNTN1 (contactin 1)
- EEPD1 (endonuclease/exonuclease/phosphatase family domain containing 1)
- ERICH5 (glutamate rich 5)
- FLRT1 (fibronectin leucine rich transmembrane protein 1)
- FYN (FYN proto-oncogene, Src family tyrosine kinase)
- GAP43 (growth associated protein 43)
- GNAQ (G protein subunit alpha q)
- GNAZ (G protein subunit alpha z)
- GRTP1 (growth hormone regulated TBC protein 1)
- HRAS (HRas proto-oncogene, GTPase)
- NRN1 (neuritin 1)
- PAG1 (phosphoprotein membrane anchor with glycosphingolipid microdomains 1)
- PCDH12 (protocadherin 12)
- PCDHA4 (protocadherin alpha 4)
- PCDHGB1 (protocadherin gamma subfamily B, 1)
- PCDHGB3 (protocadherin gamma subfamily B, 3)
- PROCR (protein C receptor)
- PTPRG (protein tyrosine phosphatase receptor type G)
- RRM2 (ribonucleotide reductase regulatory subunit M2)
- SIRT6 (sirtuin 6)
- SPTBN4 (spectrin beta, non-erythrocytic 4)
- SRC (SRC proto-oncogene, non-receptor tyrosine kinase)
- UBTD2 (ubiquitin domain containing 2)
- XAGE1A (X antigen family member 1A)
- YES1 (YES proto-oncogene 1, Src family tyrosine kinase)
